Organism: Mus musculus
Source: RegNetwork

Targets (63):
- 1700038P13Rik (RIKEN cDNA 1700038P13 gene)
- Aars1 (alanyl-tRNA synthetase 1)
- Abl2 (ABL proto-oncogene 2, non-receptor tyrosine kinase)
- Agl (amylo-1,6-glucosidase, 4-alpha-glucanotransferase)
- Agpat1 (1-acylglycerol-3-phosphate O-acyltransferase 1)
- Alk (anaplastic lymphoma kinase)
- Amph (amphiphysin)
- Ap3s1 (adaptor-related protein complex 3, sigma 1 subunit)
- Arfgef2 (ARF guanine nucleotide exchange factor 2)
- BC031353
- Bcat2 (branched chain aminotransferase 2, mitochondrial)
- Brd4 (bromodomain containing 4)
- Camk2a (calcium/calmodulin-dependent protein kinase II alpha)
- Cbln1 (cerebellin 1 precursor protein)
- Copz2 (coatomer protein complex, subunit zeta 2)
- Cxxc5 (CXXC finger 5)
- Cygb (cytoglobin)
- Dda1 (DET1 and DDB1 associated 1)
- Dio2 (deiodinase, iodothyronine, type II)
- Dpf1 (double PHD fingers 1)
- Elavl4 (ELAV like RNA binding protein 4)
- Entpd1 (ectonucleoside triphosphate diphosphohydrolase 1)
- Fjx1 (four jointed box 1)
- Hand1 (heart and neural crest derivatives expressed 1)
- Hivep3 (human immunodeficiency virus type I enhancer binding protein 3)
- Hmgxb3 (HMG box domain containing 3)
- Hnrnpdl (heterogeneous nuclear ribonucleoprotein D-like)
- Hoxaas3 (Hoxa cluster antisense RNA 3)
- Irf2bp1 (interferon regulatory factor 2 binding protein 1)
- Jade1 (jade family PHD finger 1)
- Kbtbd11 (kelch repeat and BTB (POZ) domain containing 11)
- Mindy1 (MINDY lysine 48 deubiquitinase 1)
- Mllt3 (myeloid/lymphoid or mixed-lineage leukemia; translocated to, 3)
- Muc19 (mucin 19)
- Ncor2 (nuclear receptor co-repressor 2)
- Nfatc2 (nuclear factor of activated T cells, cytoplasmic, calcineurin dependent 2)
- Osbpl11 (oxysterol binding protein-like 11)
- Ppfibp2 (PTPRF interacting protein, binding protein 2 (liprin beta 2))
- Ppm1b (protein phosphatase 1B, magnesium dependent, beta isoform)
- Ppp1r12c (protein phosphatase 1, regulatory subunit 12C)
- Ppp2ca (protein phosphatase 2 (formerly 2A), catalytic subunit, alpha isoform)
- Ppp2r5c (protein phosphatase 2, regulatory subunit B', gamma)
- Psd2 (pleckstrin and Sec7 domain containing 2)
- Pus7 (pseudouridylate synthase 7)
- Rab5if (RAB5 interacting factor)
- Ralgps2 (Ral GEF with PH domain and SH3 binding motif 2)
- Setd1b (SET domain containing 1B)
- Sgms1 (sphingomyelin synthase 1)
- Sh3gl2 (SH3-domain GRB2-like 2)
- Slc19a2 (solute carrier family 19 (thiamine transporter), member 2)
- Slc38a1 (solute carrier family 38, member 1)
- Smarca2 (SWI/SNF related BAF chromatin remodeling complex subunit ATPase 2)
- Sncb (synuclein, beta)
- Spaca6 (sperm acrosome associated 6)
- Spatc1l (spermatogenesis and centriole associated 1 like)
- Srf (serum response factor)
- Steap4 (STEAP family member 4)
- Stk38 (serine/threonine kinase 38)
- Stox2 (storkhead box 2)
- Tbc1d22b (TBC1 domain family, member 22B)
- Tlk2 (tousled-like kinase 2 (Arabidopsis))
- Vps18 (VPS18 CORVET/HOPS core subunit)
- Zfpm2 (zinc finger protein, multitype 2)

Regulator: mmu-miR-700-3p
